Organism: Homo sapiens
Source: Enrichr library Rare Diseases AutoRIF ARCHS4 Predictions
Set type: genes associated with a disease
Resource: https://amp.pharm.mssm.edu/geneshot/

Genes (200):
A2M, ABL1, ABLIM3, ACTN1, ACTN4, ACVRL1, ADGRA2, ADH1B, AKT1, ALDH4A1, ANO6, ANXA11, AOX1, APLP2, ARAP1, ARHGAP31, ARHGEF11, ARHGEF17, ATRN, ATXN7L3, BCAR1, BOK, C1R, C1RL, C1S,
C4A, C4B, CAPNS1, CAVIN1, CD151, CD81, CD93, CDC42BPB, CDC42EP1, CENPB, CERS2, CFB, CFH, CHPF2, CNOT12, COL18A1, COL4A2, CRIM1, CRTAP, CTDSP1, CTDSP2, CYFIP1, DDR2, DNM2, DOCK6,
ECE1, EHD2, ENG, EPAS1, EPHX1, ERF, ERGIC1, F2, FAM120A, FLII, FLNA, FNDC3B, FOSL2, FURIN, FZD4, GAA, GAK, GASK1B, GNAI2, GNS, GSN, H6PD, HDAC7, HDLBP, HEG1,
HSPG2, HTRA1, IGF2R, IL13RA1, IL6ST, INF2, INPPL1, INTS1, ISY1-RAB43, ITGB1, ITGB5, JCAD, KHNYN, KIF1C, LAMA4, LAMB1, LAMB2, LAMC1, LAMP1, LASP1, LIMS2, LRP1, LRP10, LRP5, LRRC32,
LTBP2, MAPKAPK2, MCAM, MGAT1, MGAT4B, MINK1, MMP14, MOGS, MPRIP, MYH9, MYL9, MYO1C, MYO9B, MYOF, NACC2, NAGLU, NCOR2, NDST1, NEK7, NFE2L1, NIBAN2, NID1, NOMO1, NOMO2, NOP9,
NOTCH2, NUCB1, OGFR, PACSIN2, PBX2, PC, PDGFRB, PICALM, PIEZO1, PLEKHM2, PLOD1, PLXNB2, PLXND1, PNPLA6, PPP1R12C, PPP1R9B, PRKACA, PVR, PXDC1, PXN, RAB11FIP5, RHOB, RP11-958N24.1, RRAS, RRBP1,
RXRA, SASH1, SBNO2, SDF4, SEC16B, SEC61A1, SELENON, SEPTIN9, SH3BP5L, SH3PXD2A, SKI, SLC12A4, SLC38A10, SLC39A7, SLC4A2, SNX33, SNX9, SORBS3, SPTBN1, SUPT6H, TAOK2, TBC1D2B, TBC1D9B, TFE3, TGFBR2,
TGOLN2, TIMP2, TLN1, TMBIM1, TMEM127, TMEM63B, TNFRSF1A, TNS1, TNS2, TNS3, TPCN1, TPM4, TRIM8, TRIO, TRIP12, TSPAN9, TTYH3, UPF1, WDR1, WDR81, WDTC1, ZC3H7B, ZDHHC5, ZSWIM8, ZYX

Gene list: Klippel Trenaunay syndrome
